# subthalamus development

Organism: Gallus gallus
Source: Gene Ontology annotations
Aspect: biological process
Evidence codes: IEA electronic annotation

The process whose specific outcome is the progression of the subthalamus over time, from its formation to the mature structure. The subthalamus is the anterior part of the diencephalon that lies between the thalamus, hypothalamus, and tegmentum of the mesencephalon, including subthalamic nucleus, zona incerta, the fields of Forel, and the nucleus of ansa lenticularis.

Genes annotated directly (1):
- UQCRQ (ubiquinol-cytochrome c reductase complex III subunit VII): involved in, IEA

Identifier: GO:0021539
Parent terms: is a animal gross anatomical part developmental process; part of diencephalon development
